Organism: Homo sapiens
Source: Rat Genome Database disease ontology annotations
Evidence codes: IAGP association of genotype and phenotype

Genes annotated directly (1):
- TGM6 (transglutaminase 6): IAGP from ClinVar; IAGP from OMIM; IAGP from ClinVar PMID:17576681; 10 more

Disease: spinocerebellar ataxia 35
An autosomal dominant cerebellar ataxia that is characterized by a slowly progressive ataxia, tremor, dysarthria and hyperreflexia, has material basis in mutation in the TGM6 gene.
Identifier: DOID:0050982
Synonyms: SCA35; spinocerebellar ataxia type 35; TGM6-RELATED CONDITION
Parent terms: is a autosomal dominant cerebellar ataxia
